Organism: Danio rerio
Source: Gene Ontology annotations
Aspect: cellular component
Evidence codes: IBA biological aspect of ancestor; IEA electronic annotation; ISS sequence or structural similarity

Genes annotated directly (4):
- cep41 (centrosomal protein 41): located in, ISS
- cep89 (centrosomal protein 89): is active in, IBA | located in, IEA; ISS
- sass6 (SAS-6 centriolar assembly protein): is active in, IBA | located in, ISS
- sirt2 (sirtuin 2 (silent mating type information regulation 2, homolog) 2 (S. cerevisiae)): located in, ISS

Genes annotated directly: located in, ISS; IEA (7):
- cep63 (centrosomal protein 63)
- plk4 (polo-like kinase 4 (Drosophila))
- stil (STIL centriolar assembly protein)
- ccnf (cyclin F)
- dzip1l (DAZ interacting zinc finger protein 1 like)
- cfap20 (cilia and flagella associated protein 20)
- bccip (BRCA2 and CDKN1A interacting protein)

Genes annotated directly: located in, IEA (31):
- agbl4 (AGBL carboxypeptidase 4)
- ahi1 (Abelson helper integration site 1)
- cep104 (centrosomal protein 104)
- cep120 (centrosomal protein 120)
- cep164 (centrosomal protein 164)
- cep44 (centrosomal protein 44)
- cep55l (centrosomal protein 55 like)
- cibar1 (CBY1 interacting BAR domain containing 1)
- cp110 (centriolar coiled-coil protein 110)
- dctn1a (dynactin subunit 1a)
- dctn1b (dynactin subunit 1b)
- dnm1b (dynamin 1b)
- dnm3a (dynamin 3a)
- dzip1 (DAZ interacting zinc finger protein 1)
- fam161a (FAM161 centrosomal protein A)
- ftcd (formimidoyltransferase cyclodeaminase)
- herc2 (HECT and RLD domain containing E3 ubiquitin protein ligase 2)
- ift20 (intraflagellar transport 20 homolog (Chlamydomonas))
- kif3a (kinesin family member 3A)
- lrrcc1 (leucine rich repeat and coiled-coil centrosomal protein 1)
- magi2a (membrane associated guanylate kinase, WW and PDZ domain containing 2a)
- magi2b (membrane associated guanylate kinase, WW and PDZ domain containing 2b)
- micall2b (mical-like 2b)
- neurl4 (neuralized E3 ubiquitin protein ligase 4)
- odf2a (outer dense fiber of sperm tails 2a)
- odf2b (outer dense fiber of sperm tails 2b)
- ofd1
- plk2a (polo-like kinase 2a (Drosophila))
- poc5 (POC5 centriolar protein homolog (Chlamydomonas))
- rock1 (Rho-associated, coiled-coil containing protein kinase 1)
- tsga10 (testis specific, 10)

Genes annotated directly: is active in, IBA (10):
cchcr1 ccsapa cep170ab cep192 cetn2 cetn4 cplane2 poc1a rttn si:ch211-140l13.3

Genes annotated directly: is active in, IBA | located in, ISS; IEA (8):
agbl2, cep135, cep162, cep19, cep76, poc1b, ppp1r35, saxo6

Genes annotated directly: is active in, IBA | located in, IEA (5):
cep128, spice1, hyls1, wdr90, sdccag8

GO term: centriole
A cellular organelle, found close to the nucleus in many eukaryotic cells, consisting of a small cylinder with microtubular walls, 300-500 nm long and 150-250 nm in diameter. It contains nine short, parallel, peripheral microtubular fibrils, each fibril consisting of one complete microtubule fused to two incomplete microtubules. Cells usually have two centrioles, lying at right angles to each other. At division, each pair of centrioles generates another pair and the twin pairs form the pole of the mitotic spindle.
Identifier: GO:0005814
Parent terms: is a intracellular membraneless organelle; part of microtubule organizing center
